PALS1 (Homo sapiens): relations recorded in curated interaction databases

PALS1 interacts with ADAMTS13 (BioGRID) [PMID 33961781]; AFDN (IntAct) [PMID 33864728]; AHCY (IntAct) [PMID 28877994]; ALOX5 (IntAct/BioGRID) [PMID 28514442, 33961781]; AMOT (IntAct/BioGRID) [PMID 16678097, 19615732, 21481793, 24255178, 24366813, 28514442 and 2 more]; AMOTL1 (IntAct/BioGRID) [PMID 24366813, 28514442, 33961781]; AMOTL2 (IntAct/BioGRID) [PMID 24255178, 27521426, 28514442, 33961781]; ARF6 (HPRD) [PMID 16737952]; ARHGAP17 (BioGRID) [PMID 16678097, 35831314]; ARHGAP45 (IntAct) [PMID 28514442]; ATG16L1 (BioGRID) [PMID 37689310]; ATXN3 (IntAct) [PMID 32814053]; B2M (IntAct) [PMID 20831383]; BAP1 (BioGRID) [PMID 35446349]; BCL2L1 (IntAct) [PMID 16048439]; C2CD4B (BioGRID) [PMID 33961781]; CALD1 (BioGRID) [PMID 35271311]; CALM1 (BioGRID) [PMID 35271311]; CALM2 (IntAct/BioGRID) [PMID 16512683, 35271311]; CALM3 (BioGRID) [PMID 35271311]; CAPZA1 (BioGRID) [PMID 35831314]; CAPZB (BioGRID) [PMID 35271311, 35831314]; CD2AP (BioGRID) [PMID 35831314]; CDC42 (IntAct) [PMID 21311754]; CEP128 (IntAct/BioGRID) [PMID 26638075].
PALS1 interacts with CEP170B (IntAct) [PMID 33845483]; CFTR (IntAct) [PMID 36012204]; COPS5 (IntAct) [PMID 18850735]; CRB1 (IntAct/HPRD) [PMID 11927608, 15914641, 17920587, 33758649]; CRB3 (IntAct/BioGRID/HPRD) [PMID 12527193, 20861307, 33961781]; CTTN (IntAct) [PMID 28877994]; CYFIP2 (IntAct) [PMID 28514442]; DLGAP4 (IntAct/BioGRID) [PMID 32296183]; E2F4 (BioGRID) [PMID 35253629]; EPB41L3 (BioGRID) [PMID 33961781]; EPB41L4A (BioGRID) [PMID 34079125]; EPB41L5 (IntAct) [PMID 17920587]; ESR2 (BioGRID) [PMID 29509190]; EXOC8 (BioGRID) [PMID 33961781]; EZR (IntAct) [PMID 34799561]; FAF2 (IntAct) [PMID 33845483]; FAM124A (IntAct/BioGRID) [PMID 28514442, 33961781]; FAM241B (IntAct) [PMID 33845483]; FAS (BioGRID) [PMID 34917906]; FGFR3 (IntAct) [PMID 32814053]; FHL2 (BioGRID) [PMID 33961781]; FRMD6 (IntAct) [PMID 28514442]; FTCD (IntAct/BioGRID) [PMID 32296183]; GAK (IntAct/BioGRID) [PMID 28514442, 33961781]; GLDC (BioGRID) [PMID 34244482].
PALS1 interacts with GOLGA2 (IntAct) [PMID 28514442]; GPRASP3 (IntAct/BioGRID) [PMID 32296183]; GSN (IntAct) [PMID 32814053]; H2AZ1 (IntAct) [PMID 28514442]; HAVCR1 (IntAct) [PMID 33845483]; HLA-A (IntAct) [PMID 20831383]; HOMER1 (IntAct) [PMID 28514442]; HOMER2 (IntAct) [PMID 28514442]; HOMER3 (IntAct/BioGRID) [PMID 28514442, 33961781]; HRAS (BioGRID) [PMID 30639242]; HSCB (IntAct/BioGRID) [PMID 28380382]; HSPA1A (BioGRID) [PMID 33961781]; HSPA1B (BioGRID) [PMID 33961781]; HSPA7 (BioGRID) [PMID 33961781]; HTRA1 (IntAct) [PMID 33864728]; HTT (IntAct) [PMID 32814053]; IKBKG (IntAct/BioGRID) [PMID 30561431]; KCNK3 (IntAct) [PMID 36012204]; KIF14 (BioGRID) [PMID 31586073]; KIRREL3 (IntAct) [PMID 34799561]; KRAS (BioGRID) [PMID 30639242]; KRT6C (IntAct) [PMID 28514442]; LATS1 (IntAct/BioGRID) [PMID 24255178]; LATS2 (BioGRID) [PMID 24255178]; LIN7A (IntAct/BioGRID/HPRD) [PMID 10753959, 23718855, 24366813, 25416956, 28514442, 31515488 and 2 more].
PALS1 interacts with LIN7B (IntAct/BioGRID) [PMID 28514442, 32296183, 33961781]; LIN7C (IntAct/BioGRID) [PMID 24366813, 26186194, 28514442, 32296183, 33961781]; LNX2 (IntAct) [PMID 33864728]; LRFN4 (IntAct) [PMID 22677168]; LURAP1 (BioGRID) [PMID 33961781]; MAFB (BioGRID) [PMID 31822558]; MAGI1 (IntAct) [PMID 28514442]; MPDZ (IntAct/BioGRID) [PMID 24366813, 28514442, 33961781]; MPP4 (IntAct/HPRD) [PMID 15914641]; MPP7 (BioGRID) [PMID 35831314]; MRPS31 (IntAct) [PMID 33060197]; MYC (BioGRID) [PMID 35013218]; NAPA (IntAct) [PMID 28877994]; NAPG (IntAct) [PMID 28877994]; NEDD4 (BioGRID) [PMID 33961781]; NF2 (IntAct) [PMID 21481793, 28514442]; NINL (IntAct/BioGRID) [PMID 26638075]; NPLOC4 (IntAct) [PMID 33845483]; NUMB (BioGRID) [PMID 32296183]; PARD3 (IntAct) [PMID 33864728]; PARD6A (BioGRID) [PMID 12545177]; PARD6B (HPRD) [PMID 12545177]; PATJ (IntAct/BioGRID/HPRD) [PMID 11927608, 12527193, 21481793, 24366813, 28514442, 33961781 and 1 more]; PCDHAC2 (IntAct/BioGRID) [PMID 28514442, 33961781]; PDLIM7 (IntAct) [PMID 28514442].
PALS1 interacts with PDZD2 (IntAct) [PMID 33864728]; PHGDH (IntAct) [PMID 28877994]; PLEKHA7 (IntAct) [PMID 28877994]; PLEKHG5 (IntAct) [PMID 28514442]; POLR3A (IntAct) [PMID 28514442]; PRKCI (IntAct) [PMID 15302858]; PTPN13 (IntAct) [PMID 33864728]; RAB34 (IntAct) [PMID 33845483]; RAB35 (BioGRID) [PMID 34079125]; RANGAP1 (IntAct) [PMID 28514442]; RDX (IntAct) [PMID 34799561]; RECQL4 (BioGRID) [PMID 29229926]; RHOA (BioGRID) [PMID 31871319]; RHOB (BioGRID) [PMID 34079125]; RIPOR1 (BioGRID) [PMID 33961781]; RNF19B (IntAct/BioGRID) [PMID 28514442, 33961781]; RPH3A (IntAct/BioGRID) [PMID 28514442, 33961781]; RPN1 (IntAct) [PMID 28877994]; RPRD1B (IntAct) [PMID 28877994]; RPSA (IntAct) [PMID 28877994]; RRBP1 (IntAct) [PMID 28877994]; RSPRY1 (IntAct) [PMID 28877994]; SAFB (IntAct) [PMID 28877994]; SDC4 (IntAct) [PMID 28877994]; SDCBP (IntAct) [PMID 25122212].
PALS1 interacts with SEC13 (IntAct) [PMID 28877994]; SEC23A (IntAct) [PMID 28877994]; SEC23B (IntAct) [PMID 28877994]; SEC24C (IntAct) [PMID 28877994]; SEH1L (IntAct) [PMID 28877994]; SEMA7A (IntAct) [PMID 28877994]; SEPHS1 (IntAct) [PMID 28877994]; SEPTIN2 (IntAct) [PMID 28877994]; SEPTIN7 (IntAct) [PMID 28877994]; SERPINH1 (IntAct) [PMID 28877994]; SET (IntAct) [PMID 28877994]; SETD1A (IntAct) [PMID 28877994]; SF1 (IntAct) [PMID 28877994]; SFPQ (IntAct) [PMID 28877994]; SGF29 (IntAct) [PMID 28877994]; SGTA (IntAct) [PMID 28877994]; SH3GL1 (IntAct) [PMID 28877994]; SH3KBP1 (IntAct/BioGRID) [PMID 28514442, 28877994, 33961781, 35831314]; SHKBP1 (IntAct) [PMID 28877994]; SIPA1L3 (IntAct) [PMID 28877994]; SIX3 (BioGRID) [PMID 33961781]; SLBP (IntAct) [PMID 28877994]; SLC16A11 (IntAct) [PMID 28666119]; SMN1 (IntAct) [PMID 28877994]; SMN2 (IntAct) [PMID 28877994].
PALS1 interacts with SMTN (IntAct) [PMID 28877994]; SNRNP70 (IntAct) [PMID 28877994]; SNTG2 (IntAct/BioGRID) [PMID 32296183]; SNW1 (IntAct) [PMID 28877994]; SNX9 (IntAct) [PMID 28877994]; SOCS4 (IntAct/BioGRID) [PMID 25814554]; SORBS1 (IntAct) [PMID 28877994]; SORBS2 (IntAct) [PMID 28877994]; SPINT1 (IntAct) [PMID 28877994]; SPTAN1 (IntAct) [PMID 28877994]; SPTBN1 (IntAct) [PMID 28877994]; SQSTM1 (IntAct) [PMID 28877994]; SRC (IntAct) [PMID 28877994]; SRGAP2B (IntAct/BioGRID) [PMID 32296183]; SRRM2 (IntAct) [PMID 28877994]; SRRT (IntAct) [PMID 28877994]; SSR1 (IntAct) [PMID 28877994]; SSTR3 (IntAct) [PMID 19071123]; STOML2 (IntAct) [PMID 28877994]; STON2 (IntAct) [PMID 28877994]; STXBP4 (IntAct/BioGRID) [PMID 28514442]; TBC1D24 (IntAct) [PMID 33060197]; TEAD3 (IntAct/BioGRID) [PMID 35140242]; TJP1 (IntAct) [PMID 33864728]; TNIP2 (IntAct/BioGRID) [PMID 27609421, 30561431].
PALS1 interacts with TP53 (IntAct) [PMID 22653443]; TP53BP2 (IntAct) [PMID 28514442]; TRAF2 (IntAct/BioGRID) [PMID 32296183]; TRIM67 (BioGRID) [PMID 36215168]; TSC1 (IntAct) [PMID 28514442]; TTR (IntAct) [PMID 32814053]; TWF1 (IntAct) [PMID 28514442]; UBQLN1 (IntAct) [PMID 32814053]; UFD1 (IntAct) [PMID 33845483]; USP14 (BioGRID) [PMID 30425250]; WFS1 (IntAct) [PMID 32814053]; WWC1 (BioGRID) [PMID 28720576, 33961781]; WWOX (BioGRID) [PMID 24550385]; WWP1 (BioGRID) [PMID 34404733]; WWP2 (BioGRID) [PMID 31048545]; YAP1 (IntAct/BioGRID) [PMID 24255178, 24366813, 25796446, 27684187, 28514442, 30472188 and 1 more]; ZNF451 (BioGRID) [PMID 23718855].
PALS1 is in a complex with AMOT (CORUM) [PMID 16678097]; AMOTL1 (CORUM) [PMID 16678097]; AMOTL2 (CORUM) [PMID 16678097]; ARHGAP17 (CORUM) [PMID 16678097]; CAPZA1 (CORUM) [PMID 16678097]; CAPZB (CORUM) [PMID 16678097]; CD2AP (CORUM) [PMID 16678097]; CRB1 (IntAct/CORUM) [PMID 11927608, 14681455, 15914641, 28424578, 32411799]; CRB2 (IntAct) [PMID 14681455, 19625503, 26404741, 32411799]; CRB3 (IntAct) [PMID 14681455, 16129888, 19625503, 32411799]; MPDZ (CORUM) [PMID 16678097]; MPP4 (CORUM) [PMID 15914641]; MPP7 (CORUM) [PMID 16678097]; PARD3 (CORUM) [PMID 12545177]; PARD6A (CORUM) [PMID 12545177]; PATJ (IntAct/CORUM) [PMID 11927608, 14681455, 16129888, 16678097, 19625503, 26404741 and 2 more]; SH3KBP1 (CORUM) [PMID 16678097].